Relations of Homo sapiens PPP1R15A in MSigDB transcription factor motif sets, through Pathway Commons

PPP1R15A has its expression controlled by ATF2; ATF3; ATF4; BACH1; CREB1; E4F1; JUN.